ZNF808 (zinc finger protein 808)
Homo sapiens, DoRothEA, low-confidence levels D and E

Confidence scale: A (highest, curated) to E (lowest, predicted from motifs or co-expression)

Confidence E, positive mode of regulation (192):
FRRS1, ZNF253, CDK13, INTS8, UBN2, LHX4, ZNF791, PTAR1, ZNF264, DIP2A, CASP8AP2, PCMTD2, CFAP44, PHKA2, APAF1, ABCC10, TMEM260, ZNF525, TP53BP1, NSUN6, KANSL1, ZNF846, ZNF717, KYAT1, PRR14L,
ZNF417, ZNF708, OFD1, KANSL1L, ZNF397, ZNF506, ZNF462, LRIG2, INTU, POLG2, CEP295, ZNF223, POFUT3, PTPN4, TAB3, RBM41, ERI2, SPG11, ZNF347, C15orf62, ZNF891, BRWD1, LCOR, ATXN3, TCP11L2,
ZNF320, HELB, ATF7, C4orf36, AGO3, C6orf163, ZNF221, VPS8, ANKRD26, XPNPEP3, ORC4, ATF7IP, METTL25B, ZNF611, ZNF562, ANAPC1, SPICE1, ZNF793, SRRM5, SLC23A3, SYNJ2BP, PUS7L, KIF27, ZKSCAN1, BRCA1,
TUT4, HECTD4, ZNF518A, BAZ2B, KLHL28, ZNF621, FBXO3, PROX2, OBSCN, ZBTB8B, ZNF493, LRCH3, ZNF605, MIPOL1, PHC3, HEATR5B, POGZ, H4C16, ERCC6, ZNF678, ZNF471, SYNRG, ZKSCAN3, ZNF75D, SLC35D1,
SLC12A6, TRIP11, NHLRC2, FBXL20, ZMYM1, ZNF431, ZNF587, ARHGAP12, KIF3A, GPATCH2L, ZNF41, UBE3B, ZSCAN30, CHD6, DUSP18, ZBTB37, SNRNP48, METTL4, EPCIP, CEPT1, C2orf68, ZNF675, HYPK, DMTF1, ZNF318,
GANC, ZNF81, TMEM94, MCM9, ABCC5, CEP290, TRAF6, ZNF169, SYCP3, RBM33, RALGAPA1, ZNF527, TBC1D8B, SANBR, ZNF528, ZNF780B, TNRC6B, ZNF546, FAN1, CEP192, RELCH, HYCC2, ZNF573, EYA3, ZNF844,
ZNF91, ZNF429, ZNF283, GABPB2, TMEM212, GIT2, GPBP1L1, RESF1, CBFA2T2, ATM, RBL1, CEP250, SIRT5, EPM2AIP1, ZNF737, ZNF571, EYS, S100PBP, PTGR3, APOBEC3D, ZNF701, TET2, SLC60A2, ZNF30, FAM111A,
ZNF337, TAS2R5, ZNF607, TRMT13, OPHN1, DNAAF9, ZBTB25, TASOR, MAP3K4, RBM12B, POLH, RPAP2, ZNF585A, SRGAP3, MPHOSPH9, TBCK, MBTD1
